Organism: Mus musculus
Source: CellMarker 2.0
Tissue: Skeletal muscle
Condition: normal

Marker genes (1):
- Cd14 (CD14 antigen): experiment (PMID 33244879)

Cell type: Neutrophil, Skeletal muscle
Cell Ontology: CL:0000775
Papers: Single-cell RNA sequencing and lipidomics reveal cell and lipid dynamics of fat infiltration in skeletal muscle. Journal of cachexia, sarcopenia and muscle 2020 (PMID 33244879)
